FNDC3B (Homo sapiens): relations recorded in curated interaction databases

FNDC3B interacts with ABHD11 (IntAct/BioGRID) [PMID 32296183]; ABHD8 (IntAct/BioGRID) [PMID 32296183]; ACTMAP (IntAct/BioGRID) [PMID 32296183]; ADGRF5 (IntAct/BioGRID) [PMID 32296183]; BBS2 (IntAct/BioGRID) [PMID 32296183]; BICRAL (IntAct/BioGRID) [PMID 32296183]; BRWD1 (IntAct/BioGRID) [PMID 32296183]; C10orf55 (IntAct/BioGRID) [PMID 32296183]; C22orf15 (IntAct/BioGRID) [PMID 32296183]; CAMK2A (BioGRID) [PMID 33961781]; CAMK2D (IntAct/BioGRID) [PMID 25416956, 29426014]; CAPN3 (IntAct/BioGRID) [PMID 23414517]; CEMP1 (IntAct/BioGRID) [PMID 32296183]; CENPH (BioGRID) [PMID 33961781]; DAPL1 (IntAct/BioGRID) [PMID 32296183]; DAZL (BioGRID) [PMID 29395067]; DISC1 (IntAct/BioGRID) [PMID 29961565]; DUSP10 (IntAct/BioGRID) [PMID 32296183]; ELAVL1 (BioGRID) [PMID 19322201]; ENTREP3 (IntAct/BioGRID) [PMID 28514442]; ERCC6 (BioGRID) [PMID 31722399]; ERI3 (BioGRID) [PMID 34133714]; ESR1 (IntAct/BioGRID) [PMID 31527615]; ESR2 (BioGRID) [PMID 29509190]; FGF11 (BioGRID) [PMID 28027390].
FNDC3B interacts with FNDC3A (BioGRID) [PMID 32963011]; G3BP1 (BioGRID) [PMID 26777405]; GAS2L3 (IntAct/BioGRID) [PMID 32296183]; HAPLN2 (IntAct/BioGRID) [PMID 32296183]; KLHDC7B (IntAct/BioGRID) [PMID 32296183]; KLRG2 (IntAct/BioGRID) [PMID 28514442, 33961781]; KRTAP11-1 (IntAct/BioGRID) [PMID 32296183]; L3MBTL3 (IntAct/BioGRID) [PMID 32296183]; LARP4 (BioGRID) [PMID 34133714]; MARCKS (BioGRID) [PMID 30942445]; MBD3L1 (IntAct/BioGRID) [PMID 32296183]; MCCD1 (IntAct/BioGRID) [PMID 32296183]; MVP (IntAct/BioGRID) [PMID 32296183]; MYC (BioGRID) [PMID 29467282]; NDUFAB1 (IntAct/BioGRID) [PMID 32296183]; NUP35 (BioGRID) [PMID 32344865]; OR1M1 (BioGRID) [PMID 33961781]; OR6T1 (BioGRID) [PMID 33961781]; PCDH10 (BioGRID) [PMID 33961781]; PIGH (BioGRID) [PMID 33961781]; PIK3R4 (IntAct/BioGRID) [PMID 32296183]; POGZ (IntAct/BioGRID) [PMID 32296183]; POU6F2 (IntAct/BioGRID) [PMID 32296183]; PRKAA2 (IntAct/BioGRID) [PMID 32296183]; PRRC2A (BioGRID) [PMID 29395067].
FNDC3B interacts with RBFOX2 (IntAct/BioGRID) [PMID 26186194, 28514442, 33961781]; RBM47 (BioGRID) [PMID 29395067]; RBMS1 (BioGRID) [PMID 29395067]; REL (IntAct/BioGRID) [PMID 32296183]; RIGI (BioGRID) [PMID 32513696]; RNF4 (BioGRID) [PMID 29180619]; RUSC1 (IntAct/BioGRID) [PMID 32296183]; SLC1A1 (BioGRID) [PMID 33961781]; SLCO1B3 (BioGRID) [PMID 33961781]; SPINT2 (IntAct/BioGRID) [PMID 26186194, 28514442, 33961781]; SPMIP10 (IntAct/BioGRID) [PMID 32296183]; SPMIP5 (IntAct/BioGRID) [PMID 32296183]; SPSB2 (IntAct/BioGRID) [PMID 32296183]; SRARP (IntAct/BioGRID) [PMID 32296183]; STAU1 (BioGRID) [PMID 36232890]; STPG4 (IntAct/BioGRID) [PMID 32296183]; SUOX (IntAct/BioGRID) [PMID 32296183]; TEKT5 (IntAct/BioGRID) [PMID 32296183]; TENT5A (IntAct/BioGRID) [PMID 26496610, 28514442, 33961781]; TEPSIN (IntAct/BioGRID) [PMID 32296183]; TESMIN (IntAct/BioGRID) [PMID 32296183]; TEX48 (IntAct/BioGRID) [PMID 32296183]; TIAM1 (BioGRID) [PMID 29739365]; TMEM9B (BioGRID) [PMID 33961781]; TOX4 (IntAct/BioGRID) [PMID 25416956, 32296183].
FNDC3B interacts with TRAF2 (IntAct/BioGRID) [PMID 25416956]; TRIM35 (IntAct/BioGRID) [PMID 32296183]; TRIM42 (IntAct/BioGRID) [PMID 32296183]; TRIM67 (BioGRID) [PMID 36215168]; TRIP13 (IntAct/BioGRID) [PMID 21516116, 25416956, 31515488, 32296183]; TTN (IntAct/BioGRID) [PMID 23414517]; UBAP2 (IntAct/BioGRID) [PMID 32296183]; USP54 (IntAct/BioGRID) [PMID 32296183]; VAC14 (IntAct/BioGRID) [PMID 25416956, 29892012]; VIRMA (BioGRID) [PMID 29507755]; WWP1 (BioGRID) [PMID 31340145]; YPEL3 (BioGRID) [PMID 32296183]; ZDHHC12 (BioGRID) [PMID 33961781]; ZMYND19 (IntAct/BioGRID) [PMID 32296183]; ZRANB1 (BioGRID) [PMID 35944360].